Organism: Homo sapiens
Source: Enrichr library PheWeb 2019
Set type: genes mapped to variants associated with a trait
Resource: http://pheweb.sph.umich.edu/

Genes (20):
- ARPP21 (cAMP regulated phosphoprotein 21)
- ATP13A3 (ATPase 13A3)
- BMP5 (bone morphogenetic protein 5)
- BMP7 (bone morphogenetic protein 7)
- CHD7 (chromodomain helicase DNA binding protein 7)
- CNTN4 (contactin 4)
- COP1 (COP1 E3 ubiquitin ligase)
- CRIM1 (cysteine rich transmembrane BMP regulator 1)
- CYRIA (CYFIP related Rac1 interactor A)
- FGF9 (fibroblast growth factor 9)
- KIRREL3 (kirre like nephrin family adhesion molecule 3)
- PREX2 (phosphatidylinositol-3,4,5-trisphosphate dependent Rac exchange factor 2)
- PTPRB (protein tyrosine phosphatase receptor type B)
- RAP2B (RAP2B, member of RAS oncogene family)
- RFPL3 (ret finger protein like 3)
- SHQ1 (SHQ1, H/ACA ribonucleoprotein assembly factor)
- ST3GAL1 (ST3 beta-galactoside alpha-2,3-sialyltransferase 1)
- TNR (tenascin R)
- VGLL4 (vestigial like family member 4)
- ZNF704 (zinc finger protein 704)

Gene list: Cancer of oropharynx
